Organism: Homo sapiens
Source: Harmonizome dataset NURSA Protein Complexes
Set type: protein complex
Association: protein-protein complex associations by identification of protein in complex recovered using IP-MS
Measurement: protein complex by immuno-precipitation followed by mass spectrometry

Genes (105):
- ABCA13 (ATP binding cassette subfamily A member 13)
- ACTA1 (actin alpha 1, skeletal muscle)
- ACTB (actin beta)
- ACTG1 (actin gamma 1)
- ACTG2 (actin gamma 2, smooth muscle)
- ARAF (A-Raf proto-oncogene, serine/threonine kinase)
- ARHGAP29 (Rho GTPase activating protein 29)
- ATAD2 (ATPase family AAA domain containing 2)
- AZGP1 (alpha-2-glycoprotein 1, zinc-binding)
- BAG1 (BAG cochaperone 1)
- CDSN (corneodesmosin)
- DARS1 (aspartyl-tRNA synthetase 1)
- DCD (dermcidin)
- DCP1A (decapping mRNA 1A)
- DDB1 (damage specific DNA binding protein 1)
- DDX39A (DExD-box helicase 39A)
- DDX5 (DEAD-box helicase 5)
- DSG1 (desmoglein 1)
- DSP (desmoplakin)
- EDC4 (enhancer of mRNA decapping 4)
- EEF1A1 (eukaryotic translation elongation factor 1 alpha 1)
- EEF1A2 (eukaryotic translation elongation factor 1 alpha 2)
- EEF1D (eukaryotic translation elongation factor 1 delta)
- EEF1G (eukaryotic translation elongation factor 1 gamma)
- EIF4A1 (eukaryotic translation initiation factor 4A1)
- EIF4A3 (eukaryotic translation initiation factor 4A3)
- EPRS1 (glutamyl-prolyl-tRNA synthetase 1)
- EXOSC2 (exosome component 2)
- FHL3 (four and a half LIM domains 3)
- FLNA (filamin A)
- GAPDH (glyceraldehyde-3-phosphate dehydrogenase)
- GSTP1 (glutathione S-transferase pi 1)
- HCFC1 (host cell factor C1)
- HDAC1 (histone deacetylase 1)
- HNRNPK (heterogeneous nuclear ribonucleoprotein K)
- HNRNPM (heterogeneous nuclear ribonucleoprotein M)
- HNRNPU (heterogeneous nuclear ribonucleoprotein U)
- HRNR (hornerin)
- HSP90AA1 (heat shock protein 90 alpha family class A member 1)
- HSP90AB1 (heat shock protein 90 alpha family class B member 1)
- HSPA1A (heat shock protein family A (Hsp70) member 1A)
- HSPA1B (heat shock protein family A (Hsp70) member 1B)
- HSPA2 (heat shock protein family A (Hsp70) member 2)
- HSPA4 (heat shock protein family A (Hsp70) member 4)
- HSPA5 (heat shock protein family A (Hsp70) member 5)
- HSPA6 (heat shock protein family A (Hsp70) member 6)
- HSPA8 (heat shock protein family A (Hsp70) member 8)
- HSPB1 (heat shock protein family B (small) member 1)
- IGFBP3 (insulin like growth factor binding protein 3)
- JUP (junction plakoglobin)
- LARS1 (leucyl-tRNA synthetase 1)
- LCN1 (lipocalin 1)
- LMNA (lamin A/C)
- LYZ (lysozyme)
- MKI67 (marker of proliferation Ki-67)
- MSH2 (mutS homolog 2)
- MSH3 (mutS homolog 3)
- MTREX (Mtr4 exosome RNA helicase)
- MYH11 (myosin heavy chain 11)
- MYH9 (myosin heavy chain 9)
- NDRG1 (N-myc downstream regulated 1)
- NEK1 (NIMA related kinase 1)
- NUCLEOLIN (nucleolin multifunctional protein)
- NUDCD3 (NudC domain containing 3)
- NUMA1 (nuclear mitotic apparatus protein 1)
- OXR1 (oxidation resistance 1)
- PCBP1 (poly(rC) binding protein 1)
- PCBP2 (poly(rC) binding protein 2)
- PML (PML nuclear body scaffold)
- POLDIP3 (DNA polymerase delta interacting protein 3)
- POLR2E (RNA polymerase II, I and III subunit E)
- PRDX6 (peroxiredoxin 6)
- PRKAR2A (protein kinase cAMP-dependent type II regulatory subunit alpha)
- PRKDC (protein kinase, DNA-activated, catalytic subunit)
- PTBP1 (polypyrimidine tract binding protein 1)
- RAB3GAP2 (RAB3 GTPase activating non-catalytic protein subunit 2)
- RARS1 (arginyl-tRNA synthetase 1)
- RFC4 (replication factor C subunit 4)
- RIF1 (replication timing regulatory factor 1)
- RPL11 (ribosomal protein L11)
- RPL13 (ribosomal protein L13)
- RPL8 (ribosomal protein L8)
- RPLP0 (ribosomal protein lateral stalk subunit P0)
- RPS3 (ribosomal protein S3)
- RUVBL2 (RuvB like AAA ATPase 2)
- SHMT1 (serine hydroxymethyltransferase 1)
- SNRPA1 (small nuclear ribonucleoprotein polypeptide A')
- SPICE1 (spindle and centriole associated protein 1)
- TBR1 (T-box brain transcription factor 1)
- TMPO (thymopoietin)
- TOP2A (DNA topoisomerase II alpha)
- TUBA1C (tubulin alpha 1c)
- TUBA3E (tubulin alpha 3e)
- TUBA4A (tubulin alpha 4a)
- TUBB (tubulin beta class I)
- TUBB2A (tubulin beta 2A class IIa)
- TUBB2B (tubulin beta 2B class IIb)
- TUBB4B (tubulin beta 4B class IVb)
- TUBB6 (tubulin beta 6 class V)
- TUBB7P (tubulin beta 7 pseudogene)
- UBQLN1 (ubiquilin 1)
- UBQLN4 (ubiquilin 4)
- USP15 (ubiquitin specific peptidase 15)
- VIM (vimentin)
- ZBTB2 (zinc finger and BTB domain containing 2)

Set: BL8187 (OXR1)
